Factor VIII Deficiency
Homo sapiens, DisGeNET, all sources

UMLS: C3494187
Class: Disease or Syndrome

Score 0.3 or more (2):
- F8 (coagulation factor VIII)
- F9 (coagulation factor IX)

Score below 0.1, mostly text-mined (7):
- COX8A (cytochrome c oxidase subunit 8A)
- LMAN1 (lectin, mannose binding 1)
- F5 (coagulation factor V)
- VWF (von Willebrand factor)
- C6 (complement C6)
- SPRR2A (small proline rich protein 2A)
- MCFD2 (multiple coagulation factor deficiency 2, ER cargo receptor complex subunit)
